Tolcapone
Homo sapiens, DSigDB

Evidence: text mining of abstracts

Genes named with it (1):
- COMT (catechol-O-methyltransferase): PMID 20381177, 22764248, 23794107, 24587824, 22364739, 24509724
